Gene set: BLOC-3 complex
Species: Homo sapiens
Database: Enrichr library Jensen COMPARTMENTS
Set type: proteins located in a subcellular compartment
Resource: http://compartments.jensenlab.org/

Genes (44):
TYR, DCT, RAB27A, TRAPPC10, TYRP1, USP6, EFNA5, CHI3L1, IRF7, VTI1B, CCZ1, CXCL9, SGSM2, PTGDR2, PI4K2A, IRF9, CCZ1B, C3AR1, BLOC1S2, MADD, CXCL10, RAB32, CDC16, BLOC1S6, DTNBP1,
LAMP1, FUT2, RAB3GAP1, BLOC1S3, HPS5, VAMP7, LYST, HPS6, RAB9A, VPS33A, RIC1, HPS4, RPGR, HPS3, ANKRD27, RAB33B, RAB38, STX12, AGFG1
